proton-transporting two-sector ATPase complex, catalytic domain
Candida parapsilosis CDC317, Gene Ontology annotations

A protein complex that forms part of a proton-transporting two-sector ATPase complex and catalyzes ATP hydrolysis or synthesis. The catalytic domain (F1, V1, or A1) comprises a hexameric catalytic core and a central stalk, and is peripherally associated with the membrane when the two-sector ATPase is assembled.

Identifier: GO:0033178
Parent terms: is a membrane protein complex; part of proton-transporting two-sector ATPase complex
Child terms with annotated genes: proton-transporting V-type ATPase, V1 domain (5)
Aspect: cellular component
Evidence codes: IEA electronic annotation

Genes annotated directly (1):
- VMA4 (H(+)-transporting V1 sector ATPase subunit E): part of, IEA

Further genes annotated to more specific terms (5):
- TFP1 (H(+)-transporting V1 sector ATPase subunit A)
- VMA13 (H(+)-transporting V1 sector ATPase subunit H)
- VMA2 (H(+)-transporting V1 sector ATPase subunit B)
- VMA5 (H(+)-transporting V1 sector ATPase subunit C)
- VMA7 (H(+)-transporting V1 sector ATPase subunit F)
